Organism: Caenorhabditis elegans
Source: WormEnrichr library GO Biological Process GeneRIF
Set type: genes linked to the term through PubMed papers that mention both

Genes (10):
casy-1, chc-1, fsn-1, gon-1, hbl-1, unc-40, unc-63, unc-7, unc-9, wsp-1

Gene list: regulation of neuromuscular junction development (GO:1904396)
